Organism: Caenorhabditis elegans
Source: Alliance of Genome Resources curated wild-type expression

Genes expressed here (2):
- egl-18 (Putative transcription factor egl-18): (Nematoda Life Stage, in situ reporter) PMID:11532911
- elt-6 (Transcription factor elt-6): (Nematoda Life Stage, in situ reporter) PMID:11532911

Structure: ABarpapaapp
embryonic cell
Identifier: WBbt:0006075
Parent terms: is a embryonic cell
